# potassium ion transport (GO:0006813)

Organism: Mus musculus
Source: miEAA, GO Annotations indirect mature

microRNAs (135):
- mmu-let-7b-5p
- mmu-miR-1187
- mmu-miR-1190
- mmu-miR-1192
- mmu-miR-1195
- mmu-miR-1198-5p
- mmu-miR-1199-5p
- mmu-miR-122-5p
- mmu-miR-124-3p
- mmu-miR-125b-5p
- mmu-miR-129-1-3p
- mmu-miR-129-2-3p
- mmu-miR-129-5p
- mmu-miR-1306-5p
- mmu-miR-136-5p
- mmu-miR-140-5p
- mmu-miR-144-3p
- mmu-miR-149-5p
- mmu-miR-15a-5p
- mmu-miR-16-1-3p
- mmu-miR-17-5p
- mmu-miR-181a-5p
- mmu-miR-185-5p
- mmu-miR-186-5p
- mmu-miR-1892
- mmu-miR-1894-5p
- mmu-miR-1896
- mmu-miR-190a-5p
- mmu-miR-1912-5p
- mmu-miR-1931
- mmu-miR-194-5p
- mmu-miR-1942
- mmu-miR-1943-5p
- mmu-miR-1954
- mmu-miR-1955-3p
- mmu-miR-19b-3p
- mmu-miR-203-3p
- mmu-miR-221-3p
- mmu-miR-222-3p
- mmu-miR-223-3p
- mmu-miR-24-3p
- mmu-miR-26a-5p
- mmu-miR-290a-5p
- mmu-miR-292a-5p
- mmu-miR-297a-5p
- mmu-miR-297b-5p
- mmu-miR-297c-5p
- mmu-miR-298-5p
- mmu-miR-301b-3p
- mmu-miR-3064-5p
- mmu-miR-3065-5p
- mmu-miR-3083-5p
- mmu-miR-3085-3p
- mmu-miR-3089-5p
- mmu-miR-3095-5p
- mmu-miR-3097-5p
- mmu-miR-3098-3p
- mmu-miR-30e-5p
- mmu-miR-3110-3p
- mmu-miR-323-3p
- mmu-miR-324-3p
- mmu-miR-329-3p
- mmu-miR-33-5p
- mmu-miR-335-3p
- mmu-miR-339-5p
- mmu-miR-340-5p
- mmu-miR-3473a
- mmu-miR-3473b
- mmu-miR-362-3p
- mmu-miR-363-5p
- mmu-miR-365-3p
- mmu-miR-374c-5p
- mmu-miR-376c-3p
- mmu-miR-378a-3p
- mmu-miR-383-5p
- mmu-miR-3971
- mmu-miR-425-5p
- mmu-miR-450b-5p
- mmu-miR-466a-5p
- mmu-miR-466b-5p
- mmu-miR-466c-5p
- mmu-miR-466d-5p
- mmu-miR-466e-5p
- mmu-miR-466f-3p
- mmu-miR-466h-5p
- mmu-miR-466i-3p
- mmu-miR-466i-5p
- mmu-miR-466j
- mmu-miR-466k
- mmu-miR-466l-5p
- mmu-miR-466m-3p
- mmu-miR-466m-5p
- mmu-miR-466n-5p
- mmu-miR-466o-3p
- mmu-miR-466o-5p
- mmu-miR-466p-5p
- mmu-miR-466q
- mmu-miR-467f
- mmu-miR-488-3p
- mmu-miR-495-3p
- mmu-miR-503-3p
- mmu-miR-503-5p
- mmu-miR-511-3p
- mmu-miR-5120
- mmu-miR-5123
- mmu-miR-541-5p
- mmu-miR-568
- mmu-miR-590-3p
- mmu-miR-654-3p
- mmu-miR-664-3p
- mmu-miR-669b-5p
- mmu-miR-669c-3p
- mmu-miR-669g
- mmu-miR-669m-5p
- mmu-miR-672-3p
- mmu-miR-679-3p
- mmu-miR-683
- mmu-miR-684
- mmu-miR-703
- mmu-miR-706
- mmu-miR-709
- mmu-miR-712-5p
- mmu-miR-7212-3p
- mmu-miR-741-3p
- mmu-miR-758-3p
- mmu-miR-763
- mmu-miR-7b-5p
- mmu-miR-804
- mmu-miR-8118
- mmu-miR-873a-5p
- mmu-miR-876-5p
- mmu-miR-882
- mmu-miR-883a-3p
- mmu-miR-883b-3p
- mmu-miR-9-5p
